Rasal2
Mus musculus, miEAA, miRTarBase mature

microRNAs (42):
mmu-miR-22-3p, mmu-miR-377-3p, mmu-miR-3089-5p, mmu-miR-410-3p, mmu-miR-5135, mmu-miR-466e-5p, mmu-miR-327, mmu-miR-466i-5p, mmu-miR-466d-5p, mmu-miR-1912-3p, mmu-miR-28a-5p, mmu-miR-297b-3p, mmu-miR-466a-5p, mmu-miR-669m-5p, mmu-miR-1187, mmu-miR-139-5p, mmu-miR-466f-3p, mmu-miR-466h-5p, mmu-miR-466q, mmu-miR-466f-5p, mmu-miR-466d-3p, mmu-miR-466e-3p, mmu-miR-669f-3p, mmu-miR-466j, mmu-miR-669c-3p,
mmu-miR-466n-3p, mmu-miR-490-3p, mmu-miR-467f, mmu-miR-105, mmu-miR-708-5p, mmu-miR-466m-5p, mmu-miR-344d-3p, mmu-miR-466k, mmu-miR-467g, mmu-miR-1195, mmu-miR-466p-5p, mmu-miR-344e-3p, mmu-miR-669m-3p, mmu-miR-466f, mmu-miR-466l-5p, mmu-miR-466a-3p, mmu-miR-466n-5p
